# Photoreceptor Cell Development (GO:0042461)

Organism: Homo sapiens
Source: Enrichr library GO Biological Process 2026
Set type: genes annotated to a Gene Ontology biological process
Resource: http://www.geneontology.org/

Genes (21):
- MYO7A (myosin VIIA)
- DZANK1 (double zinc ribbon and ankyrin repeat domains 1)
- TOPORS (TOP1 binding arginine/serine rich protein, E3 ubiquitin ligase)
- AHI1 (Abelson helper integration site 1)
- VEGFA (vascular endothelial growth factor A)
- PCARE (photoreceptor cilium actin regulator)
- TULP1 (TUB like protein 1)
- TMEM216 (transmembrane protein 216)
- TH (tyrosine hydroxylase)
- CEP290 (centrosomal protein 290)
- POC5 (POC5 centriolar protein)
- RP1 (RP1 axonemal microtubule associated)
- FAM151B (family with sequence similarity 151 member B)
- RORB (RAR related orphan receptor B)
- MFSD2A (MFSD2 lysolipid transporter A, lysophospholipid)
- RPGR (retinitis pigmentosa GTPase regulator)
- RDH13 (retinol dehydrogenase 13)
- CDHR1 (cadherin related family member 1)
- ARL3 (ARF like GTPase 3)
- CFAP418 (cilia and flagella associated protein 418)
- RP1L1 (RP1 like 1)
